# FANCM-MHF complex

Organism: Sus scrofa
Source: Gene Ontology annotations
Aspect: cellular component
Evidence codes: IBA biological aspect of ancestor; IEA electronic annotation

A protein complex contains the proteins FANCM and MHF, or their orthologs, plays an essential role in DNA remodeling, protects replication forks, and is conserved in eukaryotes.

Genes annotated directly (4):
- CENPX (centromere protein X): part of, IBA
- FAAP24 (FA core complex associated protein 24): part of, IEA
- FANCM (FA complementation group M): part of, IEA
- CENPS (centromere protein S): part of, IEA; IBA

Identifier: GO:0071821
Parent terms: is a nuclear protein-containing complex
